SNCAIP (Homo sapiens): relations recorded in MSigDB transcription factor motif sets

SNCAIP has its expression controlled by ATF3; CEBPA; DDIT3; ETS1; ETS2; FOXD3; FOXF2; FOXJ1; FOXL1; FOXO1; FOXO3; FOXO4; FOXQ1; GABPA; GABPB2; GTF2A1; GTF2A2; LEF1; MAX; MEF2A; MYC; MYCN; PAX2; PITX2; POU2F1.
SNCAIP has its expression controlled by POU3F2; PTF1A; STAT5A; STAT6; TCF3; TLX2; ZNF384.